Organism: Homo sapiens
Source: Enrichr library Enrichr Submissions TF-Gene Coocurrence
Set type: genes that most often occur with a transcription factor in gene lists submitted by users
Resource: http://amp.pharm.mssm.edu/Enrichr

Genes (299):
AAK1, ACIN1, ACLY, ADNP, AFF1, AFF4, AGO2, AHNAK, AKAP13, AKAP9, ANKRD11, ANKRD12, ANKRD17, APC, ARGLU1, ARHGAP21, ARHGEF12, ARID1A, ARID1B, ARID2, ARID4B, ARID5B, ASAP1, ASH1L, ASXL2,
ATF7IP, ATM, ATP2A2, ATRX, ATXN1, ATXN2, ATXN2L, AURKB, BAZ1B, BAZ2A, BAZ2B, BCLAF1, BHLHE40, BIRC6, BOD1L1, BPTF, BRD2, BRD4, BRWD1, CAMSAP2, CCNL1, CCNT2, CD2AP, CDK12, CDKN1A,
CELF2, CELSR1, CEP350, CHD1, CHD2, CHD4, CHD6, CHD7, CHD9, CHEK2, CLASP1, CLIP1, CLTC, CNOT1, CNOT2, CNOT4, COLEC11, CPEB4, CREBBP, CTDSP2, CTNND1, CUX1, DDR2, DDX17, DDX3X,
DDX46, DDX6, DHX8, DHX9, DICER1, DIDO1, DIP2B, DMTF1, DNMT3A, DPYSL2, DST, DYNC1H1, EGR1, EIF4G1, EIF4G3, ELAVL1, EP300, EP400, EPRS1, ERBIN, FANCA, FAT1, FEM1C, FLNB, FNBP4,
FOXK1, FOXO3, FOXP1, FRYL, FUBP1, GATAD2B, GIGYF2, GOLGA4, GPI, GSE1, HECTD1, HELZ, HERC1, HHAT, HIVEP2, HNRNPA2B1, HNRNPD, HNRNPU, HOOK1, HOOK2, HOOK3, HSPA8, HUWE1, IGF1R, IGF2R,
IL6ST, ILF3, IQGAP1, IRS2, JARID2, JMJD1C, JUN, KANSL1, KAT6A, KAT6B, KDM2A, KIF1B, KMT2A, KMT2C, KMT2E, LARP1, LCOR, LPP, LRIG1, LUC7L3, LUZP1, MACF1, MAP1B, MAP4, MAP4K4,
MATR3, MBNL1, MED1, MED13, MED13L, MGA, MKI67, MRTFA, MTUS1, MYCBP2, MYH10, MYO5A, NAV1, NCOA3, NCOR1, NCOR2, NEDD4L, NF1, NFAT5, NFIA, NFIB, NFIC, NIPBL, NKTR, NLRP6,
NR3C1, NSD1, NUCKS1, NUFIP2, NUMA1, OGT, OSBPL8, OTUD4, PAFAH1B1, PCM1, PDPK1, PHC3, PHF12, PHF3, PHIP, PIGU, PIK3R1, PKN1, PLEC, PNISR, PNN, POGZ, POLR1G, POLR2A, PPIG,
PPP1R12A, PRDM2, PRG2, PRP4K, PRPF38B, PRRC2A, PRRC2B, PRRC2C, PUM1, PUM2, PXDN, RAD50, RANBP2, RBBP6, RBFOX2, RBM25, RBM26, RBM33, RBM39, RBM5, RBM6, RERE, RICTOR, RIF1, ROCK2,
RPRD2, RREB1, RSF1, RSRC2, SBNO1, SCAF11, SCAF4, SERBP1, SETD2, SETD5, SF1, SF3B1, SFPQ, SLTM, SMARCA4, SMC3, SMG1, SON, SPAG9, SPEN, SPTBN1, SRCAP, SREK1, SRRM1, SRRM2,
SRSF1, SRSF11, SRSF2, SYNE2, TAOK1, TBL1XR1, TET2, THOC2, THRAP3, TIPARP, TJP1, TNRC6A, TNRC6B, TOP1, TPR, TRAF3, TRIM33, TRIO, TRIP12, TSC1, TXNIP, U2SURP, UBAP2L, UBN2, UBR4,
UBR5, USP34, USP9X, UTRN, VPS13D, WAC, WASF2, WDFY3, WNK1, YLPM1, YTHDC1, ZC3H11A, ZC3H13, ZC3H4, ZFHX3, ZFP36L1, ZFR, ZMIZ1, ZMYM2, ZMYND8, ZNF148, ZNF292, ZNF318, ZNF638

Gene set: GPATCH8
